Organism: Bos taurus
Source: Gene Ontology annotations
Aspect: biological process
Evidence codes: IEA electronic annotation

Genes annotated directly (1):
- PARK7 (Parkinsonism associated deglycase): involved in, IEA

Further genes annotated to more specific terms (1):
- SLC39A8 (solute carrier family 39 member 8)

GO term: detoxification of mercury ion
Any process that reduce or remove the toxicity of mercuric ion. These include transport of mercury away from sensitive areas and to compartments or complexes whose purpose is sequestration of mercury ion and/or reduction of mercury ion (Hg[II]) to metallic mercury (Hg[0]).
Identifier: GO:0050787
Parent terms: is a detoxification of inorganic compound; part of response to mercury ion
Child terms with annotated genes: mercury ion transport (1)
